microRNA set: Chromosome 18
Species: Mus musculus
Database: miEAA, miRBase Chromosomes mature

microRNAs (54):
mmu-miR-143-5p mmu-miR-5107-5p mmu-miR-12191-3p mmu-miR-145b mmu-miR-6981-5p mmu-miR-7220-3p mmu-miR-145a-3p mmu-miR-1b-5p mmu-miR-1b-3p mmu-miR-1a-2-5p mmu-miR-6355 mmu-miR-1948-5p mmu-miR-12191-5p mmu-miR-187-3p mmu-miR-6358 mmu-miR-133a-3p mmu-miR-6361 mmu-miR-122-3p mmu-miR-187-5p mmu-miR-6982-3p mmu-miR-6979-3p mmu-miR-694 mmu-miR-6980-3p mmu-miR-1258-3p mmu-miR-6356
mmu-miR-1258-5p mmu-miR-6983-3p mmu-miR-122b-5p mmu-miR-122b-3p mmu-miR-6981-3p mmu-miR-6982-5p mmu-miR-5127 mmu-miR-145a-5p mmu-miR-1948-3p mmu-miR-122-5p mmu-miR-6979-5p mmu-miR-378a-5p mmu-miR-7219-3p mmu-miR-1893 mmu-miR-6359 mmu-miR-6360 mmu-miR-6983-5p mmu-miR-6357 mmu-miR-133a-5p mmu-miR-378a-3p mmu-miR-7220-5p mmu-miR-1901 mmu-miR-5107-3p mmu-miR-7219-5p mmu-miR-1949
mmu-miR-6980-5p mmu-miR-1a-3p mmu-miR-143-3p mmu-miR-5112
